Organism: Danio rerio
Source: Alliance of Genome Resources disease annotations
Evidence codes: IEA electronic annotation

Associated genes (2):
- smad6b (SMAD family member 6b): implicated via orthology, IEA based on SMAD6 (Hsa)
- smad6a (SMAD family member 6a): implicated via orthology, IEA based on SMAD6 (Hsa)

Disease: craniosynostosis 7
A craniosynostosis characterized by skull deformity and the inability of the skull's growth to keep up with the developing brain that has material basis in a weakly penetrant heterozygous mutation in the SMAD6 gene on chromosome 15q22, typically with the risk allele of a common variant near the BMP2 gene on chromosome 20p12, resulting in potential intracranial pressure elevation.
Identifier: DOID:0060912
Synonyms: craniosynostosis 7, digenic; CRS7; CRS7, DIGENIC
Parent terms: is a digenic disease; is a craniosynostosis
